Gene list: PMC7668614-pone.0242384.s073.xlsx-S16-Sp-435-to-1oT Up DN-Gene Symbol
Species: Homo sapiens
Database: Enrichr library Rummagene signatures
Study: PMC7668614
Set type: gene sets mined from supplementary tables of open-access papers
Resource: https://rummagene.com/

Labelled up (332):
ACAP3, ACAT2, ACBD5, ACYP1, ADAM8, ADAMTS1, ADO, AEBP2, AHNAK2, ALKBH2, ANTXR1, AP1B1, ARHGEF1, ARID1B, ARL13B, ARMCX5, ASAP1, ASB9, ATAD3A, ATAD3B, ATAD3C, ATF2, ATF6, ATP13A3, BAG4,
BAIAP2L2, BCAM, BCAS3, BCHE, BCL2L13, BCL7B, BLTP2, BRD1, BRME1, BTBD10, CA8, CAAP1, CADM4, CARMIL1, CASP14, CCDC50, CCNL1, CDC42SE2, CDC6, CDV3, CENPU, CEP135, CEP152, CEP290, CHCHD2,
CHCHD2P9, CHRDL1, CMC2, CNBP, CNRIP1, COQ6, COX7B, CREB3L2, CREBBP, CT45A1, CT45A10, CT45A2, CT45A3, CT45A5, CT45A6, CT45A7, CT45A8, CT45A9, DARS2, DBF4, DCAF10, DCT, DENND11, DENND2B, DHRS2,
DIP2C, DOCK10, DPH1, DSG2, E2F4, EEF1A2, EHMT2, EIF2B4, EIF4G1, EIPR1, EPHB6, ERF, EVI2B, EXOG, EYA3, FAM107B, FAM241A, FAS, FASN, FAU, FBXO28, FCHSD2, FDXR, FGD6, FKRP,
FLNB, FOXA2, FOXD3, G3BP2, GGA3, GJB1, GLRX5, GMEB2, GNB4, GPAT4, GPC1, GPR180, H1-2, H1-5, H2AC18, H2AC19, H2AC4, H2AC8, H2BC26, HAX1, HDAC3, HDAC7, HDGFL3, HMGCS1, HMGXB4,
HNRNPD, HOXB7, HSPH1, HTRA1, HYOU1, IBTK, ICAM5, ICMT, IDH1, IFT81, IGF2BP1, IGFBP4, IL6R, ING1, ISG20L2, ITGA1, ITSN2, JPT1, KBTBD2, KCTD15, KDM4C, KHNYN, KMT2D, KSR1, KYAT1,
LENG9, LEPROT, LIMA1, LIMD1, LIMD2, LMBR1, LRRD1, LRRFIP1, LSAMP, LYSMD2, MAF1, MAGEA1, MAGEA10, MAGEA11, MAGEA12, MAGEA2, MAGEA2B, MAGEA3, MAGEA4, MAGEA6, MAGEA8, MAGEA9, MAGEA9B, MAGED1, MARCKS,
MAZ, MBD4, MED12L, MED13L, METTL8, MINDY1, MIS18A, MIS18BP1, MLPH, MLX, MRPS18A, MSRB2, MTFR1, MTHFR, MTMR10, MVD, MYO9A, NARS1, NDFIP2, NDOR1, NDUFV3, NFIB, NFKBIB, NGRN, NIPAL3,
NKAPD1, NOLC1, NRDE2, NUCKS1, ORAI1, P2RX7, PABPN1, PARL, PARP2, PAWR, PEG10, PFKFB2, PHF8, PIAS1, PIGG, PIGO, PIR, PJA1, PLPP2, POLR1D, POLR2F, POMK, PRKCZ, PRKD3, PRPF39,
PRPF4, PRR3, PTMA, PTPRK, RALBP1, RALY, RAMAC, RAMACL, RAP2B, RASEF, RBX1, RIN3, RLIM, RNF146, RNF167, RPS27A, RRP36, RUBCN, RWDD4, RYBP, S100A13, SAP130, SAP30L, SASS6, SCD,
SDC1, SDHAF4, SEC62, SEPTIN4, SETD2, SFT2D2, SGCE, SH3BP5, SLC38A2, SLC39A8, SLC3A2, SLC43A1, SLC44A1, SLC5A4, SLC6A8, SLC7A11, SLC7A5, SMPDL3A, SNRPF, SNTA1, SOX11, SPP1, SQLE, SS18, SSBP3,
SSBP4, STAT5B, TADA1, TAF4, TAF5, TAF8, TANGO6, TBC1D17, TEPSIN, TFAP4, TFDP1, TFDP3, TFEB, TFPI, THEM6, TIMM8B, TIMM9, TM7SF3, TMEM123, TMEM51, TMEM68, TMSB4X, TNFRSF19, TNIK, TRAF4,
TRIM44, TRIM65, TTC3, TUBGCP5, TYR, UBAP2L, UBE2E1, UBE2E3, UNC93B1, USP3, USP32, USP6, VAMP7, VEZF1, WDFY3, WDR19, WDR83, WEE1, YAF2, YIPF6, ZC3HAV1, ZC3HAV1L, ZCCHC4, ZFHX3, ZFP36L1,
ZFP64, ZKSCAN8, ZMYM1, ZNF24, ZNF593, ZNF668, ZNF691
